# platelet aggregation

Organism: Rattus norvegicus
Source: Gene Ontology annotations
Aspect: biological process
Evidence codes: IBA biological aspect of ancestor; IEA electronic annotation; IMP mutant phenotype; ISO sequence orthology; ISS sequence or structural similarity

The adhesion of one platelet to one or more other platelets via adhesion molecules.

Genes annotated directly (10):
- Bloc1s4 (biogenesis of lysosomal organelles complex 1 subunit 4): acts upstream of or within, ISO | involved in, IBA
- Fga (fibrinogen alpha chain): involved in, IBA; ISO
- Fgb (fibrinogen beta chain): involved in, IBA; IEA; ISO
- Fgg (fibrinogen gamma chain): involved in, IBA; ISO
- Gla (galactosidase, alpha): involved in, IMP PMID:34320241
- Gp6 (glycoprotein 6): acts upstream of or within, ISO | involved in, IMP PMID:17322098
- Itgb3 (integrin subunit beta 3): acts upstream of or within, ISO | involved in, IBA; IEA; ISO
- Pdia6 (protein disulfide isomerase family A, member 6): involved in, ISS
- Slc6a4 (solute carrier family 6 member 4): involved in, ISS; IEA; ISO
- Tyro3 (TYRO3 protein tyrosine kinase): involved in, ISS; IBA; ISO

Genes annotated directly: acts upstream of or within, ISO (13):
Cfh Comp F2rl3 Pdia2 Pdia3 Pdia4 Pip5k1c Ptpn6 Slc7a11 Tspan32 Tspan9 Ubash3b Wnt3a

Genes annotated directly: involved in, IEA; ISO (7):
Plek Pear1 Stxbp1 Stxbp3 Rap2b Tubb1 Gata1

Genes annotated directly: involved in, ISO (4):
- Fermt3 (FERM domain containing kindlin 3)
- Mmrn1 (multimerin 1)
- P2ry12 (purinergic receptor P2Y12)
- Gnas (GNAS complex locus)

Genes annotated directly: involved in, ISS; ISO (4):
- Entpd1 (ectonucleoside triphosphate diphosphohydrolase 1)
- Pdgfra (platelet derived growth factor receptor alpha)
- Ppia (peptidylprolyl isomerase A)
- Ppial4d (peptidylprolyl isomerase A (cyclophilin A)-like 4D)

Shown not to apply (2):
- Actn1 (actinin, alpha 1): involved in, ISO
- Ubash3a (ubiquitin associated and SH3 domain containing, A): acts upstream of or within, ISO

Identifier: GO:0070527
Synonyms: blood platelet aggregation
Parent terms: is a homotypic cell-cell adhesion; part of platelet activation
